refractive error
Homo sapiens, Harmonizome dataset GWASdb SNP-Disease Associations

Link: http://jjwanglab.org/gwasdb/gwasdb2/gwasdb2/go_trait/DOID:9835
Set type: disease
Association: gene-disease associations by manual GWAS curation
Measurement: genetic association by data aggregation from genome-wide association and other genetic association studies

Genes (353):
DHX15, LAMA2, RDH5, RASGRF1, CHRNG, SHISA6, MYO1D, ZMAT4, RBFOX1, KCNQ5, PTPRR, GRIA4, TJP2, C14orf39, MIPEP, ASPA, PCCA, RORB, ATOH7, CDKN2B, CNDP2, VIPR2, RSPO1, ZNF536, DENND1A,
SNTB1, PTPRN2, CMSS1, ZEB2, LOC100129620, LOC646021, DCLK1, CHEK2, FLI1, BCAS3, PML, RERE, FILIP1L, CDC50CP, SRPK2, RFTN1, MYPN, TACC2, MIR100HG, ARID3A, SPTBN1, LRP1B, CLSTN2, BMP6, TIMELESS,
LOC729305, PPP1R3B, PTPRD, DOCK9, RPTOR, SCFD2, LARGE2, MIP, DNAH9, CDH4, FHIT, ADGRA2, TECRL, ERI1, NSMCE2, MAPK8IP1, LOC100506085, GATA4, PARP8, DENND2A, TSHR, CNTN5, PEX16, PRRC2C, CHD4,
DYNC2I2, IGSF9, ESRRG, CAPN9, PEX14, BMP2, PHF21A, CTNND2, ABCA1, PTPA, STAU2, MYH9, CELSR1, SLC44A2, VAV2, TNKS, CDKL1, BICC1, CEP85L, ARHGAP24, LY6K, ATP6V0D2, GLIS1, LOC100288181, SERPINE2,
LRCH1, DENND2B, MEGF11, MSRA, RAB3C, ALPK1, KRT26, AGAP1, ENPP1, PARVB, ZNF717, CTIF, PXYLP1, PEMT, GPR180, SORCS3, UBASH3A, DENND1C, C19orf81, XYLT1, MPZL1, PAX6, COL4A3, DENND10, LHX6,
ADGRV1, MOCS1, CDH13, LOC100652770, RNF125, RSU1, PTGER3, ZMYND11, PRR5, PDE11A, VPS13D, LOC440704, DNHD1, B4GALNT1, LY86-AS1, AKAP12, GPC5, PTPRZ1, TMTC1, DLGAP1, SLIT3, TENM4, RBMS3, ROS1, OR10J1,
APOH, COL18A1, TMEM132D, ECE1, SDK1, DMGDH, HDAC11, SMAD9, MIPEPP3, CTNNA3, NPAS3, SH2D4B, MGAT5, MUSK, PDZRN4, CAPN14, BBS2, SLC39A11, OTX2-AS1, DKFZp451B082, APBB2, SNX9, WDR62, ASB17, FARP1,
COL22A1, PLPPR1, NTRK2, LRMDA, EPAS1, IL31RA, GPM6A, ST8SIA4, NFASC, CD96, PRKCE, MTUS2, LAMC3, PIEZO2, MTMR7, KIF16B, DPP10, LAMA1, GALC, ZNF578, ZBTB20, PLEKHA2, C1QTNF9B, TANC1, THRB,
C12orf42, METTL24, FLJ45831, CTNNA2, BOLA3, CCDC184, LYPD6B, IGSF21, NME8, ADAMTS9, AJAP1, PARVA, THSD4, PLEKHA7, TNIK, PELI2, DHX34, PCDH15, PLXNA4, KSR2, ABHD17C, SOX5, WIPI2, STRN, LYPD6,
SEC63, ERICH6B, SV2B, CPLANE1, VPS35L, CHD2, MCPH1, BDNF-AS, CPNE5, UNC5C, HEATR4, PCDH7, MSH4, SFXN4, ITGBL1, THAP8, TNNI3K, RBM19, PATJ, FREM1, ETV6, DZIP3, EML1, DDX4, BABAM2,
KCNK9, SLC1A6, CABP7, PRKG1, SRGAP3, EXOC2, MTUS1, CNTN3, FOXO1, PROM1, ANKS1B, CNTN4, ANKRD30B, ABTB2, NCKAP5L, ARHGAP18, ARHGDIB, STARD13, KCNAB1, SIPA1L2, CNIH3, ATXN1, MACROD2, DDAH1, ENOX1,
MAPRE2, ME3, RARS1, MYO18B, ARSB, PCDHGA1, FBXO36, MYH13, SMIM23, TAF7, GBA3, DPYD, NETO1, UBE2L3, ABI3BP, CASP6, SGCE, PRDM10, RELN, HECW2, COX7B2, ACSL5, EDIL3, MYO3B, RGL1,
FANCI, TARBP1, SMARCA5, CSMD1, MTCL1, ICAM3, CPEB3, FRAS1, VAV3, PLD5, SLC22A13, GPATCH2L, ERBB4, IRX2, SLC17A8, ST14, GRM7, ITGA11, CRYBG1, MAP3K13, MOB1A, ZNF727, CHURC1-FNTB, HS3ST4, NCALD,
FAM169A, ASIC2, BPIFC, FBXO41, UNC80, DLEU2, CHURC1, MDGA2, EXD2, GRM4, SLC26A9, ITIH5, LDLRAD3, CNTN6, AGBL4, FCER1A, ABLIM2, TMEM244, PDGFD, TSPAN5, PGCKA1, ROCK1P1, MN1, CASD1, USH2A,
CCSER1, CACNA2D1, ZNF462
